Organism: Drosophila melanogaster
Source: FlyBase gene groups

Members (5):
CG5276, CG12567, CG10898, CG42249, NTPase

Gene group: Nucleoside diphosphate phosphatases (NDPASE)
Identifier: FBgg0001602
Parent terms: subgroup of Acid anhydride hydrolases (AAH)
